Organism: Homo sapiens
Source: Enrichr library Rare Diseases AutoRIF ARCHS4 Predictions
Set type: genes associated with a disease
Resource: https://amp.pharm.mssm.edu/geneshot/

Genes (200):
ABCD1, ABCG8, ACADVL, ADAM15, ADH6, AFM, AGT, AGXT, AKT1, AKT1S1, ALB, ALDH4A1, AMBP, AMDHD2, ANAPC2, ANG, AP1B1, APH1A, APOA5, APOC1, APOC3, APOC4-APOC2, APOH, ARFGAP1, ARG1,
ARHGEF10L, ARHGEF16, ASGR1, ASGR2, ASL, ATP13A1, BAG6, C2, C3, C4A, C8A, C8B, CAPN1, CAPN15, CAPNS1, CENPB, CERS2, CFB, CFHR5, CLCN7, CLPTM1, CLUH, CORO1B, CPB2, CPSF1,
CREB3L3, CTDSP1, CYP2C9, CYP2D6, CYP4A11, CYP4F2, DNM2, DPYS, ELMO3, EPHX1, EPS8L2, ERF, ESRRA, F11, F12, F2, F7, FBXL6, FBXW5, FGFR4, FGL1, FOXP4, FTCD, FURIN, GAK,
GIPC1, GJB1, GLTPD2, GLYCTK, GNB2, GPAA1, GRINA, GRN, HAO1, HGD, HGFAC, HNF4A, HP, HPD, HPN, HPR, HPX, HSD17B6, INF2, INHBC, INPPL1, INTS1, IRAK1, ITIH1, ITIH3,
ITIH4, KHK, KIAA2013, KNG1, LGALS3BP, LMF2, LRP5, LSR, MAP3K11, MAT1A, MBL2, MGAT4B, MLXIPL, MOGS, MST1, MST1P2, NAGLU, NECTIN2, NHERF1, NR1H4, NR1I2, NUCB1, OGFR, ORM1, ORM2,
OSGIN1, OTC, P4HB, PAH, PC, PCK2, PCNX3, PCYT2, PFKL, PGAP6, PIEZO1, PLG, PLXNB2, PNPLA6, POR, PPP1R16A, PPP6R1, PPP6R2, PRKCSH, PROC, PRODH2, PTPA, RAB1B, RAB5C, RP4-608O15.3,
RP5-966M1.6, RRBP1, RUSF1, RXRA, SAA4, SACK1H, SCAF1, SCRIB, SDF4, SDS, SEC16B, SELENOP, SEMA4G, SEPHS2, SERPINA1, SERPINA4, SERPINC1, SERPIND1, SERPINF2, SLC12A7, SLC22A1, SLC22A7, SLC25A10, SLC26A1, SLC27A4,
SLC2A2, SLC2A4RG, SLC38A10, SLC38A3, SLC4A2, SLC67A1, SMARCD2, SMG5, SREBF1, SSH3, STARD10, SURF4, TAOK2, TBC1D9B, TKFC, TM4SF5, TMEM259, TMEM63B, TRAF7, TST, UGT1A4, UGT2B7, VTN, WDR81, ZNF865

Gene set: Glucose-6-phosphate translocase deficiency
